Organism: Homo sapiens
Source: GTRD 20.06 (part 4 of 4)
Method: at least one ChIP-seq meta-cluster of the factor in the promoter, -1000 to +100 bp from the transcription start site

Bound genes, continued:
ROR1, ROR2, RORA-AS1, RORB, RP2, RPA1, RPA2, RPAIN, RPAP1, RPAP2, RPE, RPF1, RPF2, RPGR, RPGRIP1L, RPH3A, RPIA, RPL10, RPL10A, RPL12, RPL13, RPL13A, RPL14, RPL15, RPL17,
RPL17-C18orf32, RPL18, RPL18A, RPL21, RPL21P117, RPL22, RPL23, RPL23A, RPL23AP21, RPL23AP79, RPL24, RPL26L1, RPL26L1-AS1, RPL27, RPL27A, RPL28, RPL29, RPL3, RPL31, RPL34, RPL34-DT, RPL35, RPL35A, RPL36, RPL36AL,
RPL36AP48, RPL37, RPL37A, RPL37A-DT, RPL38, RPL39L, RPL3L, RPL4, RPL41, RPL5, RPL6, RPL7A, RPL7AP47, RPL7L1, RPL7L1P8, RPL8, RPL9, RPLP0, RPLP1, RPLP2, RPN1, RPN2, RPP14, RPP21, RPP25,
RPP30, RPPH1, RPRD1A, RPRD2, RPS11, RPS12, RPS13, RPS14, RPS15, RPS15A, RPS15AP37, RPS16, RPS17, RPS19, RPS19BP1, RPS2, RPS20, RPS21, RPS21-DT, RPS23, RPS24, RPS25, RPS26, RPS27, RPS27A,
RPS27L, RPS28, RPS29, RPS3, RPS3A, RPS4Y1, RPS5, RPS6, RPS6KA1, RPS6KA2, RPS6KA3, RPS6KA5, RPS6KB1, RPS6KB2, RPS6KL1, RPS7, RPS8, RPS9, RPSA, RPSAP31, RPTOR, RPUSD1, RPUSD2, RPUSD3, RPUSD4,
RRAGB, RRAGC, RRAGC-DT, RRAGD, RRAS, RRBP1, RREB1, RRM1, RRM2, RRM2B, RRN3, RRP1, RRP12, RRP15, RRP1B, RRP7BP, RRP9, RSBN1, RSBN1L, RSF1, RSL24D1, RSPH1, RSPH1-DT, RSPH4A, RSPRY1,
RSRC2, RSRP1, RSU1, RTBDN, RTCA, RTEL1, RTEL1-TNFRSF6B, RTF1, RTF2, RTKN2, RTL5, RTN2, RTN4, RTN4IP1, RTP4, RTRAF, RTTN, RUBCN, RUFY1, RUMY1, RUMY2, RUNDC3A, RUNDC3B, RUNX3, RUSC1,
RUSC1-AS1, RUSC2, RUSF1, RUSF1-DT, RUVBL1, RUVBL1-AS1, RUVBL2, RWDD1, RWDD2A, RWDD2B, RWDD4, RXRB, RYR2, S100A1, S100A10, S100A11, S100A13, S100A16, S100A2, S100A6, S100PBP, SAAL1, SAC3D1, SACK1D, SACK1E,
SACM1L, SAE1, SAFB, SAFB2, SALL1, SAMD13, SAMD4B, SAMD9, SAMM50, SAMTOR, SANBR, SAP130, SAP18, SAP30, SAP30-DT, SAP30BP, SAP30L, SAP30L-AS1, SAPCD2, SAR1A, SAR1B, SARAF, SARNP, SARS1, SARS2,
SART1, SASS6, SAT1, SAT1-DT, SAT2, SATB1, SAXO6, SAYSD1, SBDS, SBDSP1, SBF1, SBNO2, SC5D, SCAF1, SCAF11, SCAF8, SCAI, SCAMP1, SCAMP1-AS1, SCAMP2, SCAMP3, SCAMP5, SCAND1, SCAP, SCAPER,
SCARB1, SCARB2, SCARNA16, SCARNA2, SCAT1, SCD, SCFD1, SCFD2, SCG3, SCGN, SCIRT, SCLT1, SCLY, SCML1, SCN9A, SCO1, SCOC, SCP2, SCRIB, SCRN2, SCRN3, SCRT1, SCUBE1, SCYL2, SCYL3,
SDAD1, SDAD1P1, SDC2, SDCBP2, SDE2, SDF2, SDF2L1, SDF4, SDHAF1, SDHAF2, SDHAF3, SDHB, SDHC, SDHD, SDK1, SDK2, SDR39U1, SEC11A, SEC11C, SEC13, SEC14L1, SEC14L5, SEC1P, SEC22A, SEC22B,
SEC22C, SEC23A, SEC23A-AS1, SEC23B, SEC23IP, SEC24A, SEC24C, SEC31A, SEC31B, SEC61G, SEC61G-DT, SEC63, SECISBP2, SECISBP2L, SEH1L, SEL1L, SEL1L2, SELENOF, SELENOH, SELENOI, SELENOK, SELENOO, SELENOS, SELENOT, SEMA4B,
SEMA4F, SEMA6A, SEMA6C, SENP1, SENP2, SENP3, SENP5, SEPSECS, SEPTIN1, SEPTIN10, SEPTIN11, SEPTIN2, SEPTIN7, SEPTIN7-DT, SEPTIN7P13, SEPTIN7P2, SEPTIN7P9, SEPTIN9, SERAC1, SERF2, SERINC3, SERINC4, SERP1, SERPINA6, SERPINB5,
SERPINB8, SERPINB9, SERPINE2, SERPINH1, SERPINI1, SERTAD1, SERTAD2, SERTAD3, SERTAD3-AS1, SESN1, SESN2, SESN3, SET, SETD2, SETD3, SETD4, SETD5, SETD9, SETDB1, SETDB2, SETX, SEZ6, SEZ6L2, SF1, SF3A1,
SF3A2, SF3A3, SF3B1, SF3B2, SF3B4, SF3B5, SF3B6, SFPQ, SFR1, SFSWAP, SFT2D1, SFT2D2, SFT2D3, SFXN2, SFXN3, SFXN5, SGK3, SGMS1, SGO1, SGO2, SGSM2, SGSM3, SGTA, SH2B1, SH2B3,
SH2D3A, SH2D3C, SH2D5, SH2D7, SH3BGRL2, SH3BGRL3, SH3BP2, SH3BP5L, SH3D19, SH3GL1, SH3GLB1, SH3TC1, SH3YL1, SHARPIN, SHB, SHBG, SHC1, SHC4, SHCBP1, SHF, SHKBP1, SHMT1, SHMT2, SHOC2, SHPK,
SHQ1, SHROOM3, SIDT2, SIGIRR, SIGLECL1, SIGMAR1, SIK2, SIKE1, SIL1, SIM2, SIN3A, SINHCAF, SIPA1L1, SIPA1L3, SIRAL1, SIRAL2, SIRT1, SIRT2, SIRT6, SIVA1, SIX1, SIX4, SIX5, SKA1, SKA2,
SKA3, SKAP2, SKIC2, SKIC3, SKIC8, SKIDA1, SKP1, SKP2, SLAIN1, SLBP, SLC10A3, SLC11A2, SLC12A1, SLC12A4, SLC12A6, SLC12A9, SLC12A9-AS1, SLC15A4, SLC16A1, SLC16A10, SLC16A13, SLC16A3, SLC16A5, SLC17A5, SLC17A7,
SLC17A9, SLC19A1, SLC19A2, SLC1A3-AS1, SLC1A4, SLC1A5, SLC20A1, SLC22A11, SLC23A2, SLC24A1, SLC25A1, SLC25A10, SLC25A11, SLC25A12, SLC25A13, SLC25A16, SLC25A17, SLC25A19, SLC25A21, SLC25A22, SLC25A23, SLC25A25, SLC25A26, SLC25A27, SLC25A28,
SLC25A29, SLC25A3, SLC25A30, SLC25A32, SLC25A33, SLC25A34, SLC25A35, SLC25A36, SLC25A37, SLC25A4, SLC25A42, SLC25A44, SLC25A45, SLC25A48, SLC25A5, SLC25A5-AS1, SLC25A51, SLC25A6, SLC26A2, SLC26A6, SLC27A1, SLC27A3, SLC27A4, SLC27A5, SLC28A2-AS1,
SLC2A1, SLC2A1-DT, SLC2A11, SLC2A12, SLC2A3, SLC2A4, SLC2A6, SLC2A8, SLC30A1, SLC30A5, SLC30A6, SLC30A6-DT, SLC30A7, SLC30A8, SLC30A9, SLC31A1, SLC31A2, SLC33A1, SLC35A1, SLC35A2, SLC35A4, SLC35A5, SLC35B1, SLC35B3, SLC35B4,
SLC35C1, SLC35D1, SLC35D4, SLC35E1, SLC35E3, SLC35F2, SLC35F5, SLC35G1, SLC35G2, SLC36A1, SLC37A4, SLC38A1, SLC38A10, SLC38A11, SLC38A12, SLC38A2, SLC38A2-AS1, SLC38A6, SLC39A1, SLC39A11, SLC39A13, SLC39A14, SLC39A3, SLC39A4, SLC39A6,
SLC39A7, SLC39A8, SLC39A9, SLC3A2, SLC41A1, SLC43A1, SLC43A2, SLC44A1, SLC44A4, SLC45A4, SLC46A3, SLC4A1AP, SLC4A2, SLC4A7, SLC4A8, SLC4A8-AS1, SLC52A2, SLC5A6, SLC60A1, SLC60A2, SLC60A2-DT, SLC61A1, SLC67A1, SLC67A2, SLC68A1,
SLC6A12, SLC71A1, SLC71A2, SLC71A3P, SLC7A11, SLC7A2, SLC7A6, SLC7A6OS, SLC7A7, SLC8B1, SLC9A1, SLC9A3-OT1, SLC9A5, SLC9A6, SLC9B1, SLCO4A1, SLCO4C1, SLF2, SLFN5, SLIRP, SLK, SLMAP, SLTM, SLU7, SLX4IP,
SLX9, SMAD2, SMAD5, SMAD6, SMAGP, SMAP2, SMARCA2, SMARCA5, SMARCAD1, SMARCAD1-DT, SMARCAL1, SMARCC2, SMARCD2, SMARCE1P5, SMC3, SMC6, SMCR8, SMG1, SMG1P3, SMG5, SMG7, SMG7-AS1, SMG8, SMG9, SMIM12,
SMIM13, SMIM14, SMIM14-DT, SMIM15, SMIM2-AS1, SMIM20, SMIM24, SMIM26, SMIM29, SMIM30, SMIM35, SMIM7, SMNDC1, SMOC1, SMPD3, SMPD4, SMPD4P1, SMS, SMTN, SMU1, SMUG1, SMYD4, SMYD5, SNAI1, SNAI2,
SNAI3, SNAI3-AS1, SNAP23, SNAP25-AS1, SNAP47, SNAPC1, SNAPC2, SNAPC3, SNAPC5, SNCAIP, SND1, SNF8, SNHG1, SNHG10, SNHG12, SNHG15, SNHG16, SNHG17, SNHG19, SNHG20, SNHG21, SNHG25, SNHG29, SNHG32, SNHG33,
SNHG5, SNHG8, SNIP1, SNN, SNORA13, SNORA16A, SNORA21, SNORA24, SNORA26, SNORA48, SNORA50C, SNORA57, SNORA78, SNORC, SNORD101, SNORD104, SNORD118, SNORD12C, SNORD13, SNORD15A, SNORD25, SNORD26, SNORD27, SNORD3D, SNORD3J,
SNORD42B, SNORD43, SNORD46, SNORD48, SNORD54, SNORD55, SNORD58B, SNORD59A, SNORD60, SNORD84, SNRNP200, SNRNP25, SNRNP27, SNRNP40, SNRNP48, SNRNP70, SNRPA, SNRPA1, SNRPA1-DT, SNRPB2, SNRPC, SNRPD1, SNRPD2, SNRPD3, SNRPE,
SNRPF, SNRPF-DT, SNRPG, SNTB1, SNTG1, SNU13, SNUPN, SNX1, SNX10-AS1, SNX11, SNX12, SNX13, SNX15, SNX17, SNX19, SNX2, SNX29, SNX3, SNX32, SNX4, SNX5, SNX8, SOAT1, SOCS4, SOCS5,
SOCS6, SOCS7, SOD1, SOD2, SON, SORBS1, SORD, SORD2P, SORT1, SOS1, SOWAHB, SOWAHC, SOX12, SOX14, SOX2, SOX2-OT, SOX9, SOX9-AS1, SP1, SP110, SP140L, SP2, SP3, SP4, SP5,
SP8, SP9, SPACA5, SPACA9, SPAG1, SPAG16, SPAG4, SPAG5, SPAG7, SPAG9, SPATA24, SPATA2L, SPATA33, SPATA41, SPATA6L, SPATC1L, SPATS2L, SPC24, SPC25, SPCS1, SPCS2, SPCS3, SPCS3-AS1, SPDL1, SPDYC,
SPECC1, SPEG, SPEN, SPG21, SPHK1, SPHK2, SPIDR, SPIN4, SPINDOC, SPINT1, SPINT1-AS1, SPINT2, SPMIP4, SPNS1, SPOCD1, SPOP, SPOUT1, SPPL2B, SPPL3, SPRED1, SPRING1, SPRTN, SPRY1, SPRY2, SPRY4,
SPRYD3, SPRYD4, SPRYD7, SPSB3, SPTAN1, SPTBN4, SPTLC1, SPTLC2, SPTSSA, SPTY2D1, SQLE, SQLE-DT, SQSTM1, SRA1, SRARP, SRCAP, SRD5A1, SRD5A3-AS1, SREBF1, SREBF2, SREK1IP1, SRF, SRFBP1, SRGAP1, SRGAP2,
SRGAP2C, SRGAP3, SRI, SRM, SRP14, SRP14-DT, SRP19, SRP54, SRP68, SRP9, SRPRA, SRPRB, SRRD, SRRM1, SRRM2, SRRM3, SRRM5, SRSF11, SRSF2, SRSF3, SRSF4, SRSF5, SRSF6, SRSF9, SS18,
SS18L2, SSBP1, SSBP2, SSBP3, SSNA1, SSR3, SSR4, SSTR5, SSTR5-AS1, SSU72, SSU72-AS1, SSX1, SSX2IP, ST13, ST20, ST20-MTHFS, ST3GAL1, ST3GAL2, ST3GAL3, ST3GAL4, ST3GAL5, ST6GALNAC6, STAG1, STAG1-DT, STAG2,
STAG3, STAG3L3, STAG3L4, STAG3L5P, STAM2, STAMBP, STAP2, STARD10, STARD13, STARD3, STARD3NL, STARD4, STARD5, STARD6, STARD7, STARD8, STARD9, STAT1, STAT2, STAT3, STAU1, STAU2, STC2, STEAP2, STEAP2-AS1,
STEAP3, STEEP1, STIL, STIM1, STIM2, STIM2-AS1, STIMATE, STIMATE-MUSTN1, STIP1, STK10, STK11, STK11IP, STK16, STK17B, STK25, STK32C, STK35, STK38, STK38L, STK4, STK4-DT, STK40, STMN1, STMN3, STMN4,
STMP1, STN1, STOM, STOML1, STOML2, STON2, STOX2, STPG1, STPG4, STRADB, STRAP, STRBP, STRIP1, STRIP2, STRN, STT3A, STT3A-AS1, STT3B, STX10, STX12, STX16, STX16-NPEPL1, STX18, STX18-AS1, STX3,
STX4, STX5, STX5-DT, STX6, STX7, STX8, STXBP1, STXBP4, STXBP5-AS1, STXBP5L, STYK1, STYX, STYXL1, SUB1, SUCLG1, SUCLG2, SUCO, SUDS3, SUFU, SUGCT, SUGP1, SUGT1P3, SUGT1P4-STRA6LP, SUGT1P4-STRA6LP-CCDC180, SULT1A1,
SULT2B1, SULT6B1, SUMF2, SUMO1, SUMO2P13, SUMO3, SUN1, SUN2, SUOX, SUPT20H, SUPT4H1, SUPT5H, SUPT6H, SUPT7L, SUPV3L1, SURF6, SUV39H1, SUV39H2, SUZ12, SV2A, SVIL-AS1, SVOP, SWI5, SWSAP1, SWT1,
SYAP1, SYBU, SYCE2, SYCE3, SYDE1, SYDE2, SYF2, SYMPK, SYN1, SYN3, SYNCRIP, SYNE1, SYNE4, SYNGAP1, SYNGR2, SYNGR4, SYNJ1, SYNM, SYNRG, SYP, SYT11, SYT12, SYT7, SYTL2, SYVN1,
SZRD1, SZT2, TAB1, TAB2, TAB3, TACC3, TACO1, TADA1, TADA2B, TAF1, TAF10, TAF11, TAF12, TAF15, TAF1A, TAF1A-AS1, TAF1B, TAF1C, TAF1D, TAF2, TAF3, TAF4, TAF4B, TAF5, TAF5L,
TAF6, TAF6L, TAF7, TAF8, TAF9, TAFA2, TAFA4, TAFAZZIN, TALDO1, TAMM41, TANC1, TANGO2, TANGO6, TAOK2, TAOK3, TAP1, TAPBPL, TARBP2, TARS1, TARS2, TARS3, TAS1R1, TASOR, TASOR2, TASP1,
TATDN2, TATDN3, TAX1BP1, TAX1BP3, TBC1D10A, TBC1D10B, TBC1D12, TBC1D13, TBC1D15, TBC1D16, TBC1D17, TBC1D19, TBC1D2, TBC1D22A, TBC1D22B, TBC1D23, TBC1D31, TBC1D32, TBC1D4, TBC1D5, TBC1D8, TBCB, TBCC, TBCCD1, TBCD,
TBCK, TBK1, TBL1X, TBL1XR1, TBL3, TBP, TBPL1, TBX18, TBX3, TBX3-AS1, TBX6, TC2N, TCAF1, TCAIM, TCAM1P, TCEA1, TCEA2, TCEANC, TCERG1, TCF12, TCF19, TCF25, TCF3, TCFL5, TCHP,
TCIRG1, TCOF1, TCP1, TCP11L1, TCP11L2, TCTA, TCTN1, TCTN2, TCTN3, TDG, TDP1, TDRD3, TDRKH, TDRKH-AS1, TEAD4, TECPR1, TECR, TEDC1, TEDC2, TEDC2-AS1, TEF, TEFM, TELO2, Telomerase-vert, TENM3,
TENT4A, TENT5A, TENT5B, TENT5C, TENT5C-DT, TEPSIN, TERB2, TERC, TERF1, TERF2, TES, TESK2, TET3, TEX10, TEX14, TEX14BP, TEX2, TEX22, TEX264, TF, TFB1M, TFB2M, TFCP2, TFDP1, TFDP2,
TFE3, TFEB, TFG, TFIP11, TFIP11-DT, TFPT, TFR2, TFRC, TGFA, TGFBI, TGFBR1, TGFBR3, TGFBRAP1, TGIF1, TGOLN2, THADA, THAP1, THAP10, THAP11, THAP12, THAP2, THAP3, THAP4, THAP5, THAP6,
THAP8, THAP9, THAP9-AS1, THBS1, THBS4, THEM4, THNSL1, THOC1, THOC5, THOP1, THPO, THTPA, THUMPD1, THUMPD2, THUMPD3, THUMPD3-AS1, TIA1, TIAL1, TICRR, TIFA, TIGAR, TIGD1, TIGD3, TIGD4, TIGD5,
TIMM10, TIMM10B, TIMM13, TIMM17A, TIMM17B, TIMM22, TIMM23, TIMM23B, TIMM29, TIMM44, TIMM50, TIMM8B, TIMM9, TIMMDC1, TIMP1, TIMP2, TIMP3, TINAGL1, TINF2, TIPARP, TIPE1, TIPIN, TIRAP-AS1, TJAP1, TJP2,
TJP3, TK1, TK2, TKFC, TLCD1, TLCD2, TLCD3B, TLDC2, TLE1, TLE1-DT, TLE3, TLE4, TLE6, TLK2, TLL2, TLNRD1, TM2D1, TM2D2, TM2D3, TM4SF1, TM4SF1-AS1, TM4SF19-AS1, TM7SF2, TM7SF3, TM9SF1,
TM9SF3, TM9SF4, TMA16, TMA7, TMBIM4, TMBIM6, TMCC2, TMCO1, TMCO2, TMCO6, TMED1, TMED10, TMED2, TMED3, TMED4, TMED5, TMED7, TMED7-TICAM2, TMED9, TMEFF2, TMEM101, TMEM102, TMEM106B, TMEM106C, TMEM115,
TMEM116, TMEM120A, TMEM123, TMEM123-DT, TMEM125, TMEM126A, TMEM126B, TMEM127, TMEM128, TMEM129, TMEM131, TMEM132A, TMEM134, TMEM135, TMEM138, TMEM143, TMEM144, TMEM147, TMEM147-AS1, TMEM14C, TMEM160, TMEM161A, TMEM161B, TMEM161B-DT, TMEM165,
TMEM167A, TMEM167B, TMEM167B-DT, TMEM168, TMEM170A, TMEM170B, TMEM175, TMEM179, TMEM179B, TMEM18, TMEM18-DT, TMEM182, TMEM183A, TMEM184A, TMEM184C, TMEM186, TMEM187, TMEM192, TMEM198, TMEM198B, TMEM201, TMEM203, TMEM205, TMEM208, TMEM209,
TMEM216, TMEM217, TMEM218, TMEM220, TMEM220-AS1, TMEM222, TMEM223, TMEM230, TMEM231, TMEM232, TMEM237, TMEM238, TMEM242, TMEM243, TMEM245, TMEM248, TMEM250, TMEM256, TMEM259, TMEM263, TMEM263-DT, TMEM30A-DT, TMEM33, TMEM38A, TMEM39A,
TMEM39B, TMEM41A, TMEM41B, TMEM42, TMEM45A, TMEM45B, TMEM50B, TMEM51-AS2, TMEM52, TMEM53, TMEM60, TMEM62, TMEM63A, TMEM65, TMEM67, TMEM69, TMEM70, TMEM72-AS1, TMEM79, TMEM86A, TMEM87A, TMEM87B, TMEM8B, TMEM9, TMEM94,
TMEM97, TMEM9B, TMPO, TMPO-AS1, TMPOP2, TMPRSS4, TMPRSS9, TMSB10, TMT1A, TMTC3, TMTC4, TMUB1, TMUB2, TMX1, TMX2, TMX2-CTNND1, TMX3, TNFAIP1, TNFAIP8, TNFRSF10A, TNFRSF10A-DT, TNFRSF10B, TNFRSF10C, TNFRSF10D, TNIP1,
TNIP2, TNKS, TNKS2, TNKS2-DT, TNNI3, TNPO1, TNPO2, TNPO3, TNRC18, TNRC6B, TNRC6C, TNS1, TNS2, TNS2-AS1, TNS3, TOB1, TOB1-AS1, TOB2, TOE1, TOGARAM1, TOGARAM2, TOLLIP, TOM1L2, TOMM20, TOMM22,
TOMM34, TOMM40, TOMM40L, TOMM6, TOMM7, TOMM70, TOP1MT, TOP2A, TOP2B, TOP3A, TOP3B, TOPORS, TOR1A, TOR1B, TOR2A, TOR3A, TOX3, TOX4, TP53, TP53BP1, TP53I3, TP53INP1, TP53INP2, TP53TG1, TPBG,
TPCN1, TPCN2, TPD52L2, TPGS1, TPGS2, TPH2, TPI1P2, TPK1, TPM1, TPM3, TPM4, TPMT, TPP1, TPP2, TPRA1, TPRG1L, TPRKB, TPRN, TPRXL, TPST1, TPT1, TPX2, TRA2A, TRA2B, TRABD-AS1,
TRADD, TRAF2, TRAF6, TRAF7, TRAFD1, TRAIP, TRAK2, TRAM1, TRAP1, TRAPPC1, TRAPPC11, TRAPPC14, TRAPPC2, TRAPPC2B, TRAPPC3, TRAPPC4, TRAPPC6A, TRAPPC6B, TRAPPC8, TRAPPC9, TRAV10, TRAV17, TRBV29OR9-2, TRCR1, TRDMT1,
TREX1, TREX2, TRIAP1, TRIB1, TRIB2, TRIB3, TRIM11, TRIM15, TRIM2, TRIM24, TRIM25, TRIM26, TRIM27, TRIM29, TRIM32, TRIM35, TRIM37, TRIM4, TRIM45, TRIM46, TRIM5, TRIM52, TRIM56, TRIM59, TRIM59-IFT80,
TRIM67, TRIM68, TRIM69, TRIM8, TRIM9, TRIOBP, TRIP10, TRIP11, TRIP12, TRIP4, TRIQK, TRIR, TRMO, TRMT1, TRMT10A, TRMT10B, TRMT10C, TRMT11, TRMT112, TRMT13, TRMT1L, TRMT2A, TRMT2B, TRMT44, TRMT5,
TRMT6, TRMT61B, TRMU, TRNP1, TRNT1, TROAP, TRPC7, TRPT1, TRUB1, TRUB2, TSACC, TSC1, TSC2, TSC22D1, TSC22D4, TSEN2, TSEN34, TSEN54, TSFM, TSG101, TSGA10, TSKU, TSKU-AS1, TSLIG1, TSLIG2,
TSLIG3B, TSLIG3C, TSN, TSNARE1, TSNAX, TSNAX-DISC1, TSNAX-DT, TSNAXIP1, TSPAN10, TSPAN13, TSPAN15, TSPAN19, TSPAN3, TSPAN31, TSPAN33, TSPAN8, TSPYL1, TSPYL2, TSR1, TSR2, TSR3, TSSK3, TSSK6, TSTD1, TSTD2,
TTBK2, TTC1, TTC13, TTC14, TTC14-DT, TTC16, TTC17, TTC19, TTC21B, TTC23, TTC23L, TTC23L-AS1, TTC28-AS1, TTC3, TTC31, TTC32, TTC33, TTC38, TTC39C, TTC4, TTC41P, TTC5, TTC7A, TTC9, TTC9-DT,
TTC9C, TTF2, TTI2, TTK, TTLL1, TTLL11, TTLL13, TTLL4, TTLL5, TTLL6, TTLL9, TTPAL, TTYH3, TUBA1B, TUBA1C, TUBA3D, TUBA3FP, TUBA4A, TUBB, TUBB2A, TUBB3, TUBB4B, TUBD1, TUBG1, TUBGCP2,
TUBGCP3, TUBGCP5, TUBGCP6, TUFM, TUFT1, TULP3, TUSC2, TUT1, TUT4, TUT7, TVP23C, TVP23C-CDRT4, TWF1, TWF2, TWF2-DT, TWNK, TXLNA, TXLNG, TXLNGY, TXN2, TXNDC11, TXNDC12, TXNDC15, TXNDC16, TXNDC17,
TXNDC9, TXNIP, TXNL1, TXNL4A, TXNL4B, TXNRD1, TYK2, TYMS, TYSND1, TYW1, TYW1B, TYW3, TZMP1, U2AF1, U2AF1L4, U2AF2, U2SURP, U2SURP-AS1, U8, UACA, UAP1, UBA1, UBA2, UBA3, UBA52,
UBA6, UBA6-DT, UBAC1, UBAC2, UBAC2-AS1, UBALD1, UBALD2, UBAP1, UBAP2, UBAP2L, UBB, UBC, UBE2B, UBE2C, UBE2D2, UBE2D3, UBE2D4, UBE2E3, UBE2F, UBE2F-SCLY, UBE2G1, UBE2G2, UBE2I, UBE2L6, UBE2M,
UBE2N, UBE2Q1, UBE2Q2P2, UBE2R2, UBE2S, UBE2T, UBE2V1P4, UBE2W, UBE2Z, UBE3B, UBE3C, UBE3D, UBE4A, UBE4B, UBFD1, UBIAD1, UBL3, UBL5, UBL7, UBL7-DT, UBN1, UBN2, UBOX5, UBP1, UBQLN1,
UBQLN1-AS1, UBQLN4, UBR2, UBR4, UBR5, UBR7, UBTD1, UBTD2, UBTF, UBXN1, UBXN11, UBXN6, UBXN7, UBXN8, UCHL3, UCHL5, UCK2, UCKL1, UCP2, UEVLD, UFC1, UFD1, UFD1-AS1, UGDH, UGDH-AS1,
UGGT1, UGGT2, UGP2, UGT2B10, UHMK1, UHRF1, UIMC1, ULBP2, ULBP3, ULK3, ULK4, UMPS, UNC13A, UNC13B, UNC45A, UNC50, UNC5B-AS1, UNC80, UNG, UNKL, UNKL-AS1, UPF2, UPF3A, UPF3B, UPK3B,
UPP2, UPRT, UQCC1, UQCC4, UQCC5, UQCC6, UQCR11, UQCRB, UQCRB-AS1, UQCRC1, UQCRC2, UQCRFS1-DT, UQCRH, UQCRQ, URB1, URB2, URGCP, URI1, URM1, UROD, UROS, USE1, USF1, USF3, USO1,
USP1, USP13, USP14, USP15, USP19, USP2, USP2-AS1, USP20, USP21, USP22, USP24, USP28, USP3-AS1, USP30, USP31, USP32, USP36, USP37, USP39, USP4, USP40, USP42, USP43, USP48, USP49,
USP5, USP54, USP8, USP9X, USPL1, UTP11, UTP14A, UTP15, UTP18, UTP20, UTP23, UTP3, UTP6, UVRAG, UVSSA, UXT, VAC14, VAMP1, VAMP3, VAMP4, VAMP7, VAMP8, VAPB, VARS2, VASH2,
VASN, VASP, Vault-3, VAV3, VAX2, VBP1, VCF1, VCL, VCP, VCPIP1, VCPKMT, VDAC2, VDAC3, VEGFA, VEGFB, VEZT, VGF, VGLL4, VIL1, VILL, VIPAS39, VIPR1, VIRMA, VIRMA-DT, VKORC1,
VKORC1L1, VLDLR, VLDLR-AS1, VMA12, VMA22, VMAC, VMP1, VPS11, VPS18, VPS25, VPS26A, VPS26B, VPS26C, VPS29, VPS33A, VPS35, VPS35L, VPS36, VPS37A, VPS37B, VPS37C, VPS41, VPS45, VPS4B, VPS50,
VPS51, VPS53, VPS72, VPS8, VRK1, VRK3, VSIG10, VSNL1, VTA1, VTRNA1-1, VTRNA1-2, VTRNA1-3, VTRNA2-1, VWA7, VWC2L, WAC, WAPL, WAPL-DT, WARS1, WARS2, WARS2-AS1, WAS, WASF1, WASF2, WASF3,
WASHC2A, WASHC2C, WASHC2FP, WASHC3, WASHC4, WASHC5, WBP1, WBP11, WBP2, WDCP, WDFY1, WDFY2, WDHD1, WDPCP, WDR11, WDR11-DT, WDR12, WDR13, WDR18, WDR19, WDR24, WDR25, WDR27, WDR3, WDR31,
WDR33, WDR35, WDR35-DT, WDR36, WDR37, WDR38, WDR4, WDR43, WDR44, WDR45, WDR45B, WDR46, WDR47, WDR48, WDR53, WDR54, WDR59, WDR5B, WDR5B-DT, WDR6, WDR62, WDR7, WDR70, WDR74, WDR75,
WDR77, WDR81, WDR82, WDR83, WDR83OS, WDR87, WDR89, WDTC1, WEE1, WEE2-AS1, WFDC3, WFS1, WHAMM, WHR1, WIPF2, WIPI1, WIZ, WNK1, WNT3, WNT9B, WRAP53, WRAP73, WRN, WRNIP1, WSB2,
WTAP, WWOX, WWP1, WWP2, XAB2, XBP1, XKR9, XNDC1N, XPA, XPC, XPNPEP3, XPO1, XPO4, XPO5, XPO6, XPO7, XPOT, XPR1, XRCC1, XRCC2, XRCC3, XRCC4, XRCC5, XRCC6, XRN1,
XRRA1, XTBD1, XXYLT1, XYLB, XYLT2, YAE1, YAE1-DT, YAF2, YAP1, YARS1, YARS2, YBEY, YBX1, YBX2, YBX3, YIF1A, YIF1B, YIPF2, YIPF4, YIPF5, YIPF6, YIPF7, YJU2, YJU2B, YKT6,
YLPM1, YME1L1, YOD1, YPEL1, YPEL2, YPEL3, YPEL3-DT, YPEL5, YTHDC1, YTHDC2, YTHDF1, YTHDF2, YTHDF3, YWHAB, YWHAE, YWHAQ, YWHAZ, YY1, YY1AP1, Y_RNA, Z82244.2, Z93930.2, Z93930.3, Z94721.1, Z98752.4,
Z99572.1, ZAR1L, ZBED11, ZBED5, ZBED5-AS1, ZBED6, ZBED8L, ZBTB1, ZBTB10, ZBTB11, ZBTB17, ZBTB18, ZBTB2, ZBTB20, ZBTB20-AS4, ZBTB21, ZBTB22, ZBTB24, ZBTB25, ZBTB26, ZBTB3, ZBTB32, ZBTB35, ZBTB37, ZBTB4,
ZBTB40, ZBTB41, ZBTB45, ZBTB48, ZBTB49, ZBTB5, ZBTB7A, ZBTB7B, ZBTB7C, ZBTB8B, ZBTB9, ZC2HC1A, ZC2HC1C, ZC3H10, ZC3H11A, ZC3H12A, ZC3H12D, ZC3H13, ZC3H14, ZC3H15, ZC3H18, ZC3H3, ZC3H4, ZC3H6, ZC3H7A,
ZC3HC1, ZCCHC12, ZCCHC17, ZCCHC2, ZCCHC24, ZCCHC4, ZCCHC7, ZCCHC8, ZCCHC9, ZCRB1, ZCWPW1, ZDHHC11, ZDHHC12, ZDHHC13, ZDHHC16, ZDHHC17, ZDHHC24, ZDHHC3, ZDHHC4, ZDHHC5, ZDHHC8, ZDHHC9, ZFAND1, ZFAND2A, ZFAND2A-DT,
ZFAND3, ZFAND3-DT, ZFAND4, ZFAND6, ZFAS1, ZFAT, ZFC3H1, ZFHX2, ZFHX3-AS1, ZFP1, ZFP14, ZFP30, ZFP36L2, ZFP37, ZFP64, ZFP90, ZFP91, ZFPL1, ZFPM1, ZFPM2, ZFTRAF1, ZFYVE1, ZFYVE19, ZFYVE21, ZFYVE26,
ZFYVE27, ZFYVE28, ZGPAT, ZGRF1, ZIK1, ZIM2, ZKSCAN1, ZKSCAN3, ZKSCAN4, ZKSCAN5, ZKSCAN8, ZMAT1, ZMAT2, ZMPSTE24, ZMYM2, ZMYM3, ZMYM4, ZMYM5, ZMYM6, ZMYND19, ZMYND8, ZNF10, ZNF100, ZNF101, ZNF107,
ZNF121, ZNF133, ZNF134, ZNF136, ZNF138, ZNF14, ZNF140, ZNF141, ZNF143, ZNF143-AS1, ZNF146, ZNF155, ZNF165, ZNF169, ZNF17, ZNF174, ZNF18, ZNF181, ZNF182, ZNF184, ZNF189, ZNF195, ZNF2, ZNF20, ZNF200,
ZNF205, ZNF211, ZNF212, ZNF213, ZNF213-AS1, ZNF214, ZNF219, ZNF223, ZNF224, ZNF225, ZNF225-AS1, ZNF226, ZNF227, ZNF23, ZNF232, ZNF232-AS1, ZNF235, ZNF25, ZNF25-DT, ZNF250, ZNF251, ZNF252P, ZNF253, ZNF254, ZNF256,
ZNF257, ZNF26, ZNF263, ZNF266, ZNF267, ZNF268, ZNF271P, ZNF273, ZNF274, ZNF277, ZNF28, ZNF280A, ZNF280B, ZNF280D, ZNF281, ZNF282, ZNF284, ZNF285, ZNF286A, ZNF286B, ZNF292, ZNF3, ZNF300, ZNF304, ZNF317,
ZNF322, ZNF324, ZNF324B, ZNF326, ZNF331, ZNF337, ZNF33A, ZNF33B, ZNF34, ZNF341-AS1, ZNF343, ZNF354A, ZNF354B, ZNF362, ZNF367, ZNF37A, ZNF382, ZNF383, ZNF384, ZNF385A, ZNF391, ZNF394, ZNF395, ZNF397, ZNF408,
ZNF410, ZNF416, ZNF417, ZNF419, ZNF426, ZNF426-DT, ZNF429, ZNF43, ZNF430, ZNF431, ZNF433, ZNF433-AS1, ZNF436, ZNF436-AS1, ZNF438, ZNF439, ZNF44, ZNF440, ZNF441, ZNF442, ZNF443, ZNF444, ZNF446, ZNF449, ZNF451,
ZNF460, ZNF460-AS1, ZNF461, ZNF468, ZNF473, ZNF48, ZNF484, ZNF486, ZNF490, ZNF491, ZNF493, ZNF500, ZNF501, ZNF502, ZNF503, ZNF503-AS2, ZNF507, ZNF510, ZNF511, ZNF511-PRAP1, ZNF512, ZNF513, ZNF514, ZNF519, ZNF526,
ZNF530, ZNF540, ZNF543, ZNF544, ZNF546, ZNF547, ZNF548, ZNF549, ZNF550, ZNF551, ZNF552, ZNF554, ZNF555, ZNF556, ZNF557, ZNF559, ZNF559-ZNF177, ZNF561, ZNF561-AS1, ZNF562, ZNF563, ZNF564, ZNF565, ZNF56P, ZNF57,
ZNF571, ZNF572, ZNF574, ZNF576, ZNF579, ZNF580, ZNF581, ZNF582, ZNF582-DT, ZNF584, ZNF585B, ZNF586, ZNF587, ZNF587B, ZNF589, ZNF593, ZNF594, ZNF594-DT, ZNF597, ZNF598, ZNF599, ZNF605, ZNF606, ZNF606-AS1, ZNF608,
ZNF609, ZNF613, ZNF614, ZNF621, ZNF622, ZNF624, ZNF625, ZNF626, ZNF627, ZNF628, ZNF630, ZNF638, ZNF644, ZNF646, ZNF653, ZNF654, ZNF658, ZNF66, ZNF660, ZNF668, ZNF669, ZNF670, ZNF670-ZNF695, ZNF672, ZNF674,
ZNF674-AS1, ZNF675, ZNF678, ZNF680, ZNF682, ZNF684, ZNF687, ZNF687-AS1, ZNF688, ZNF689, ZNF69, ZNF691, ZNF691-DT, ZNF692, ZNF692-DT, ZNF695, ZNF696, ZNF7, ZNF70, ZNF700, ZNF701, ZNF703, ZNF706, ZNF708, ZNF709,
ZNF714, ZNF718, ZNF721, ZNF724, ZNF730, ZNF737, ZNF738, ZNF740, ZNF747, ZNF747-DT, ZNF749, ZNF75D, ZNF76, ZNF763, ZNF764, ZNF766, ZNF767P, ZNF768, ZNF77, ZNF770, ZNF771, ZNF772, ZNF773, ZNF774, ZNF775,
ZNF775-AS1, ZNF776, ZNF778, ZNF778-DT, ZNF781, ZNF782, ZNF783, ZNF785, ZNF787, ZNF789, ZNF79, ZNF790-AS1, ZNF791, ZNF799, ZNF8, ZNF8-DT, ZNF8-ERVK3-1, ZNF80, ZNF805, ZNF81, ZNF821, ZNF823, ZNF830, ZNF833P, ZNF837,
ZNF839, ZNF843, ZNF844, ZNF85, ZNF860, ZNF862, ZNF875, ZNF878, ZNF891, ZNF90, ZNF91, ZNF92, ZNF93, ZNFX1, ZNG1E, ZNHIT2, ZNHIT3, ZNHIT6, ZNRD2, ZNRF2, ZNRF3, ZRANB2, ZRANB2-DT, ZRANB3, ZSCAN12,
ZSCAN16, ZSCAN16-AS1, ZSCAN2, ZSCAN20, ZSCAN21, ZSCAN22, ZSCAN26, ZSCAN30, ZSCAN31, ZSCAN32, ZSCAN5A, ZSCAN5A-AS1, ZSCAN9, ZSWIM1, ZSWIM3, ZSWIM4, ZSWIM7, ZSWIM8, ZSWIM9, ZWILCH, ZWINT, ZYG11A, ZZZ3

Factor: NFYC (nuclear transcription factor Y subunit gamma)
